# spindle pole

Organism: Candida dubliniensis CD36
Source: Gene Ontology annotations
Aspect: cellular component
Evidence codes: IEA electronic annotation

Either of the ends of a spindle, where spindle microtubules are organized; usually contains a microtubule organizing center and accessory molecules, spindle microtubules and astral microtubules.

Genes annotated directly (2):
- SPC98 (Spc98p): located in, IEA
- CD36_32280 (uncharacterized protein): located in, IEA

Further genes annotated to more specific terms (5):
YPT31, CDC5, CD36_12670, SEC8, KAR3

Identifier: GO:0000922
Parent terms: is a cellular anatomical structure; part of spindle
Child terms with annotated genes: polar microtubule (1); meiotic spindle pole (5); mitotic spindle pole (1)
